# oocyte karyosome formation

Organism: Drosophila melanogaster
Source: Gene Ontology annotations
Aspect: biological process
Evidence codes: IDA direct assay; IGI genetic interaction; IMP mutant phenotype; NAS non-traceable author statement; TAS traceable author statement

The chromosome organization process in which meiotic chromosomes in the oocyte nucleus cluster together to form a compact spherical structure called the karyosome.

Genes annotated directly (29):
- aub (aubergine): involved in, TAS PMID:11700288
- baf (barrier to autointegration factor): involved in, IMP PMID:18039935
- ball (ballchen): involved in, IMP PMID:18039935
- Btk (Bruton tyrosine kinase): involved in, IMP PMID:15979065
- chic (chickadee): involved in, IMP PMID:15979065
- cuff (cutoff): involved in, IMP PMID:17363252
- del (deadlock): involved in, IMP PMID:9732269
- enc (encore): involved in, TAS PMID:11700288
- Hus1-like (Hus1-like): involved in, IMP PMID:19501158
- Kdm5 (Lysine demethylase 5): involved in, IMP PMID:27494704
- kel (kelch): involved in, IMP PMID:15979065
- krimp (krimper): involved in, IMP PMID:17428915; IMP PMID:17507684
- lok (loki): involved in, IGI with Hus1-like PMID:19501158
- mei-W68 (meiotic W68): involved in, IGI with Hus1-like PMID:19501158
- mus301 (mutagen-sensitive 301): involved in, IMP PMID:16888338; IMP PMID:9362456
- Nup154 (Nucleoporin 154kD): involved in, IMP PMID:26341556
- Nup62 (Nucleoporin 62kD): involved in, IGI with Nup50 PMID:26341556; IGI with Nup154 PMID:26341556; IGI with Nup160 PMID:26341556; IGI with Elys PMID:26341556; 1 more
- Nup93-1 (Nucleoporin 93kD-1): involved in, IMP PMID:26341556
- pds5 (precocious dissociation of sisters 5): involved in, IMP PMID:17507684
- spir (spire): involved in, IMP PMID:15979065
- spn-A (spindle A): involved in, IMP PMID:9362456
- spn-B (spindle B): involved in, IMP PMID:9362456
- spn-D (spindle D): involved in, IMP PMID:9362456
- spn-E (spindle E): involved in, IMP PMID:9362456
- Src64B (Src oncogene at 64B): involved in, IMP PMID:15979065
- SRPK (SR Protein Kinase): involved in, IMP PMID:22854045
- tefu (telomere fusion): involved in, IDA PMID:22024169
- vas (vasa): involved in, NAS PMID:11700288
- zuc (zucchini): involved in, IMP PMID:9732269

Identifier: GO:0030717
Parent terms: is a karyosome formation; part of oogenesis
